# regulation of kinase activity (GO:0043549)

Organism: Danio rerio
Source: FishEnrichr library GO Biological Process 2018
Set type: genes annotated to a Gene Ontology biological process

Genes (51):
pdgfra, tek, kdrl, ros1, fgfr1b, ddr2a, epha2a, flt3, ephb4a, ryk, ret, ephb2a, ntrk2b, fgfr1a, epha7, musk, si:ch73-40a2, ephb4b, ntrk3a, flt1, igf1rb, ddr1, tyro3, ddr2l, mertka,
flt4, erbb2, ror1, cdk5rap1, ephb2b, ntrk2a, epha8, ddr2b, epha2b, ntrk3b, igf1ra, wnt11, epha4l, lmtk2, epha4b, insrb, epha6, ephb1, alk, epha4a, ror2, insra, ltk, ephb3, epha3,
LOC100329589
